# Perrault syndrome 4

Organism: Homo sapiens
Source: GenCC gene-disease validity submissions

Genes (1):
- LARS2 (leucyl-tRNA synthetase 2, mitochondrial): strong (autosomal recessive, Labcorp Genetics (formerly Invitae)) PMID:23541342 PMID:26537577; strong (autosomal recessive, G2P) PMID:23541342

Identifier: MONDO:0014126
